Relations of Homo sapiens CXCL3 in curated interaction databases, through Pathway Commons

CXCL3 interacts with BIRC2 (BioGRID) [PMID 33961781]; BIRC6 (BioGRID) [PMID 33961781]; CCL11 (IntAct/BioGRID) [PMID 28381538]; CXCL1 (BioGRID) [PMID 33961781]; CXCL2 (BioGRID) [PMID 33961781]; CXCL5 (IntAct/BioGRID) [PMID 28381538]; CXCL6 (IntAct/BioGRID) [PMID 28381538]; CXCR1 (HPRD) [PMID 8702798]; CXCR2 (DIP/HPRD) [PMID 8702798]; EBF3 (IntAct) [PMID 33179750]; GLIS2 (IntAct) [PMID 33179750]; HNF4A (BIND) [PMID 14988562]; IFI30 (BioGRID) [PMID 33961781]; KLF15 (IntAct) [PMID 33179750]; KLF2 (IntAct) [PMID 33179750]; KLF3 (IntAct) [PMID 33179750]; KLF4 (IntAct) [PMID 33179750]; NR1H4 (IntAct) [PMID 33179750]; NR1I2 (IntAct) [PMID 33179750]; NR2C2 (IntAct) [PMID 33179750]; NR2F6 (IntAct) [PMID 33179750]; ONECUT1 (BIND) [PMID 14988562]; REL (IntAct) [PMID 33179750]; RXRG (IntAct) [PMID 33179750]; SMAD4 (IntAct) [PMID 33179750].
CXCL3 interacts with SP4 (IntAct) [PMID 33179750]; TRAF2 (BioGRID) [PMID 33961781]; WT1 (IntAct) [PMID 33179750]; XCL2 (IntAct/BioGRID) [PMID 28381538]; ZBTB10 (IntAct) [PMID 33179750].